# Kinome_866

Organism: Homo sapiens
Source: DSigDB
Evidence: kinase inhibitor profiling, Roche panel

Targets (16):
- PIM3 (Pim-3 proto-oncogene, serine/threonine kinase): Ki 10.0 nM
- PRKD3 (protein kinase D3): Ki 5.01187 nM
- RPS6KA5 (ribosomal protein S6 kinase A5): Ki 0.794328 nM
- PKN2 (protein kinase N2): Ki 5.01187 nM
- CDC7 (cell division cycle 7): Ki 12.5893 nM
- ROCK2 (Rho associated coiled-coil containing protein kinase 2): Ki 7.94328 nM
- PRKACA (protein kinase cAMP-activated catalytic subunit alpha): Ki 5.01187 nM
- PRKCG (protein kinase C gamma): Ki 7.94328 nM
- GSK3B (glycogen synthase kinase 3 beta): Ki 10.0 nM
- CAMK2G (calcium/calmodulin dependent protein kinase II gamma): Ki 12.5893 nM
- RPS6KA3 (ribosomal protein S6 kinase A3): Ki 7.94328 nM
- CLK2 (CDC like kinase 2): Ki 3.16228 nM
- AKT3 (AKT serine/threonine kinase 3): Ki 6.30957 nM
- PIM2 (Pim-2 proto-oncogene, serine/threonine kinase): Ki 6.30957 nM
- PIM1 (Pim-1 proto-oncogene, serine/threonine kinase): Ki 7.94328 nM
- ROCK1 (Rho associated coiled-coil containing protein kinase 1): Ki 7.94328 nM
